GO term: coreceptor-mediated virion attachment to host cell
Species: Canis lupus familiaris
Database: Gene Ontology annotations
Description: The process by which a virion attaches to a host cell by binding to a co-receptor on the host cell surface.
Identifier: GO:0046814
Synonyms: virion attachment, binding of host cell surface coreceptor
Parent terms: is a virion attachment to host cell
Aspect: biological process
Evidence codes: IEA electronic annotation

Genes annotated directly (2):
- NECTIN2 (nectin cell adhesion molecule 2): involved in, IEA
- PVR (PVR cell adhesion molecule): involved in, IEA
